# FoxO signaling pathway

Organism: Gallus gallus
Source: miEAA, KEGG mature

microRNAs (5):
gga-miR-130a-3p gga-let-7a-5p gga-miR-16-5p gga-let-7b gga-miR-221-3p
